# WAY-299392

Organism: Homo sapiens
Source: Probes & Drugs

Targets (7):
- BLM (BLM RecQ like helicase): biochemical pActivity 4.57
- MEN1 (menin 1): biochemical pActivity 4.5
- RECQL (RecQ like helicase): biochemical pActivity 5.0
- POLB (DNA polymerase beta): biochemical pActivity 5.15
- TDP1 (tyrosyl-DNA phosphodiesterase 1): biochemical pActivity 5.5
- MAPT (microtubule associated protein tau): biochemical pActivity 5.35
- KMT2A (lysine methyltransferase 2A): biochemical pActivity 4.5
